Organism: Mus musculus
Source: Gene Ontology annotations
Aspect: molecular function
Evidence codes: IBA biological aspect of ancestor; IDA direct assay; IEA electronic annotation; IMP mutant phenotype; IPI physical interaction; ISO sequence orthology; ISS sequence or structural similarity

Genes annotated directly (16):
- Akap10 (A kinase anchor protein 10): enables, IDA PMID:11248059; IBA
- Cib1 (calcium and integrin binding 1): enables, IMP PMID:20639889; IBA; ISO
- Emp2 (epithelial membrane protein 2): enables, IDA PMID:12189152
- Gabarapl1 (GABA type A receptor associated protein like 1): enables, ISO (part of substrate localization to autophagosome) PMID:21893048
- Gpr179 (G protein-coupled receptor 179): enables, IMP (occurs in dendrite terminus; part of ON-bipolar cell; part of outer plexiform layer of retina; has input Rgs7) PMID:22689652
- Hras (Hras proto-oncogene, GTPase): enables, IDA PMID:16405865; ISO (part of Ras protein signal transduction; directly positively regulates protein serine/threonine kinase activity) PMID:33331896
- Kras (Kras proto-oncogene, GTPase): enables, IDA (directly positively regulates MAP kinase kinase kinase activity) PMID:12354753
- Lamtor1: enables, IDA PMID:30020076; IEA; ISO
- Palm (paralemmin): enables, IDA PMID:16386234
- Pmp22 (peripheral myelin protein 22): enables, IMP (has input Pak1) PMID:27583434
- Ppp1r9b (protein phosphatase 1, regulatory subunit 9B): enables, IBA; IEA
- Prima1 (proline rich membrane anchor 1): enables, IPI with UniProtKB:P23795 PMID:11804574; IPI with UniProtKB:P37136 PMID:11804574
- Rapsn (receptor-associated protein of the synapse): enables, IEA
- Sit1: enables, IBA; IEA
- Uqcc4 (ubiquinol-cytochrome c reductase complex assembly factor 4): enables, IMP (occurs in mitochondrial inner membrane) PMID:35977508
- Vapb (vesicle-associated membrane protein, associated protein B and C): enables, IBA; ISO

Genes annotated directly: enables, ISS; IEA; ISO (4):
- Myh9 (myosin, heavy polypeptide 9, non-muscle)
- Pex26 (peroxisomal biogenesis factor 26)
- Rraga (Ras-related GTP binding A)
- Rragc (Ras-related GTP binding C)

Genes annotated directly: enables, IEA; ISO (5):
Pdcd6, Nup153, Cd53, Slc9d1, Paqr3

Genes annotated directly: enables, IBA; IEA; ISO (4):
- Alg14 (asparagine-linked glycosylation 14)
- Atg16l1 (autophagy related 16 like 1)
- Atg14 (autophagy related 14)
- Vapa (vesicle-associated membrane protein, associated protein A)

Genes annotated directly: enables, ISO (4):
- Aifm1 (apoptosis-inducing factor, mitochondrion-associated 1)
- Akap6 (A kinase anchor protein 6)
- Rb1cc1 (RB1-inducible coiled-coil 1)
- Sbf1 (SET binding factor 1)

Genes annotated directly: enables, IBA (24):
- Get1 (guided entry of tail-anchored proteins factor 1)
- Trp53inp2 (transformation related protein 53 inducible nuclear protein 2)
- Trp53inp1 (transformation related protein 53 inducible nuclear protein 1)
- Sun5 (Sad1 and UNC84 domain containing 5)
- Sun3 (Sad1 and UNC84 domain containing 3)
- Sec16b (SEC16 homolog B, endoplasmic reticulum export factor)
- Atg2b (autophagy related 2B)
- Acbd3 (acyl-Coenzyme A binding domain containing 3)
- Sec16a (SEC16 homolog A, endoplasmic reticulum export factor)
- Sun1 (Sad1 and UNC84 domain containing 1)
- Atg2a (autophagy related 2A)
- Vps8 (VPS8 CORVET complex subunit)
- Amer1 (APC membrane recruitment 1)
- Nherf4 (NHERF family PDZ scaffold protein 4)
- Sun2 (Sad1 and UNC84 domain containing 2)
- Amer2 (APC membrane recruitment 2)
- Nherf2 (NHERF family PDZ scaffold protein 2)
- Amer3 (APC membrane recruitment 3)
- Pdzk1 (PDZ domain containing 1)
- Spag4 (sperm associated antigen 4)
- Samd14 (sterile alpha motif domain containing 14)
- Vps41 (VPS41 HOPS complex subunit)
- Nherf1 (NHERF family PDZ scaffold protein 1)
- Lamtor2

Shown not to apply (1):
- Tpr (translocated promoter region, nuclear basket protein): enables, ISS

Further genes annotated to more specific terms (10):
- Actr1a (ARP1 actin-related protein 1A, centractin alpha)
- Actr1b (ARP1 actin-related protein 1B, centractin beta)
- Ank3 (ankyrin 3, epithelial)
- Dctn2 (dynactin 2)
- Epb41l3 (erythrocyte membrane protein band 4.1 like 3)
- Hip1 (huntingtin interacting protein 1)
- Hip1r (huntingtin interacting protein 1 related)
- Jup (junction plakoglobin)
- Syne1 (spectrin repeat containing, nuclear envelope 1)
- Syne2 (spectrin repeat containing, nuclear envelope 2)

GO term: protein-membrane adaptor activity
The binding activity of a molecule that brings together a protein or a protein complex with a membrane, either via membrane lipid binding or by interacting with a membrane protein, to establish or maintain the localization of the protein, protein complex or organelle.
Identifier: GO:0043495
Synonyms: protein membrane adaptor; protein membrane adaptor activity
Parent terms: is a protein-macromolecule adaptor activity
Child terms with annotated genes: cytoskeletal protein-membrane anchor activity (9); cytoskeleton-nuclear membrane anchor activity (5)
